# SFT2D2

Organism: Homo sapiens
Source: miEAA, NPInter mature

microRNAs (46):
hsa-miR-106a-3p, hsa-miR-1197, hsa-miR-1226-3p, hsa-miR-130a-3p, hsa-miR-130b-3p, hsa-miR-1323, hsa-miR-193a-3p, hsa-miR-193b-3p, hsa-miR-19b-1-5p, hsa-miR-204-3p, hsa-miR-20b-3p, hsa-miR-21-3p, hsa-miR-211-3p, hsa-miR-27a-3p, hsa-miR-27b-3p, hsa-miR-301a-3p, hsa-miR-301b-3p, hsa-miR-302a-3p, hsa-miR-302b-3p, hsa-miR-302d-3p, hsa-miR-302e, hsa-miR-3142, hsa-miR-3182, hsa-miR-3187-3p, hsa-miR-33b-3p,
hsa-miR-3666, hsa-miR-372-3p, hsa-miR-373-3p, hsa-miR-4277, hsa-miR-4295, hsa-miR-4297, hsa-miR-454-3p, hsa-miR-455-3p, hsa-miR-515-3p, hsa-miR-519e-3p, hsa-miR-520a-5p, hsa-miR-520b-3p, hsa-miR-520c-3p, hsa-miR-520d-5p, hsa-miR-520e-3p, hsa-miR-548a-3p, hsa-miR-548e-3p, hsa-miR-548f-3p, hsa-miR-548g-3p, hsa-miR-548o-3p, hsa-miR-93-3p
